Organism: Rattus norvegicus
Source: Gene Ontology annotations
Aspect: biological process
Evidence codes: IBA biological aspect of ancestor; IDA direct assay; IEA electronic annotation; ISO sequence orthology; ISS sequence or structural similarity

Genes annotated directly (11):
- Cgas (cyclic GMP-AMP synthase): involved in, IBA; IEA; ISO
- Irf7 (interferon regulatory factor 7): acts upstream of or within, ISO | involved in, IEA; ISO
- Mavs (mitochondrial antiviral signaling protein): acts upstream of or within, ISO | involved in, ISO
- Sting1 (stimulator of interferon response cGAMP interactor 1): involved in, IDA PMID:26669264; IEA; IBA; ISO
- Tbk1 (TANK-binding kinase 1): involved in, IBA; IEA; ISO
- Ticam1 (TIR domain containing adaptor molecule 1): acts upstream of or within, ISO | involved in, IEA; ISO
- Ticam2 (TIR domain containing adaptor molecule 2): involved in, IBA; ISO
- Tlr3 (toll-like receptor 3): acts upstream of or within, ISO
- Trim28 (tripartite motif-containing 28): involved in, ISS; IEA; ISO
- Zc3hav1 (zinc finger CCCH-type containing, antiviral 1): acts upstream of or within, ISO
- Zcchc3 (zinc finger CCHC-type containing 3): involved in, IBA; IEA; ISO

Genes annotated directly: involved in, IEA; ISO (12):
Myd88, Rab2b, Cd14, Pbld1, Dhx58, G3bp1, Irf3, Traf3ip3, Irf5, Dhx33, Irak1, Traf3

Genes annotated directly: involved in, ISO (15):
- Clec12a (C-type lectin domain family 12, member A)
- Ddx3x (DEAD-box helicase 3, X-linked)
- Garin5a (golgi associated RAB2 interactor 5A)
- Ikbke (inhibitor of nuclear factor kappa B kinase subunit epsilon)
- Kpna2 (karyopherin subunit alpha 2)
- Kpna2l1 (karyopherin subunit alpha 2 like 1)
- Plcg2 (phospholipase C, gamma 2)
- Ptpn22 (protein tyrosine phosphatase, non-receptor type 22)
- Syk (spleen associated tyrosine kinase)
- Tank (TRAF family member-associated NFKB activator)
- Traf6 (TNF receptor associated factor 6)
- Trim15 (tripartite motif containing 15)
- Uap1 (UDP-N-acetylglucosamine pyrophosphorylase 1)
- Usp22 (ubiquitin specific peptidase 22)
- Xiap (X-linked inhibitor of apoptosis)

Genes annotated directly: involved in, ISS; ISO (4):
Gsk3b Pqbp1 Gapdh Irf1

Further genes annotated to more specific terms (47):
- Arrdc4 (arrestin domain containing 4)
- Chuk (component of inhibitor of nuclear factor kappa B kinase complex)
- Dhx35 (DEAH-box helicase 35)
- Dhx36 (DEAH-box helicase 36)
- Dhx9 (DExH-box helicase 9)
- ENSRNOG00000065699
- Flt3 (Fms related receptor tyrosine kinase 3)
- Hmgb1 (high mobility group box 1)
- Hmgb2 (high mobility group box 2)
- Hmgb2l1 (high mobility group box 2-like 1)
- Hmgb2l2 (high mobility group box 2 like 2)
- Hsp90aa1 (heat shock protein 90 alpha family class A member 1)
- Hspd1 (heat shock protein family D (Hsp60) member 1)
- Hspd1l1 (heat shock protein family D (Hsp60) member 1 like 1)
- Ifih1 (interferon induced with helicase C domain 1)
- Ifnar1 (interferon alpha and beta receptor subunit 1)
- Isg15 (ISG15 ubiquitin-like modifier)
- Mmp12 (matrix metallopeptidase 12)
- Nmb (neuromedin B)
- Nmbr (neuromedin B receptor)
- Oas1a (2'-5' oligoadenylate synthetase 1A)
- Oas2 (2'-5' oligoadenylate synthetase 2)
- Oas3 (2'-5'-oligoadenylate synthetase 3)
- Polr3a (RNA polymerase III subunit A)
- Polr3b (RNA polymerase III subunit B)
- Polr3c (RNA polymerase III subunit C)
- Polr3d (RNA polymerase III subunit D)
- Polr3f (RNA polymerase III subunit F)
- Polr3g (RNA polymerase III subunit G)
- Ptpn11 (protein tyrosine phosphatase, non-receptor type 11)
- Rhot1 (ras homolog family member T1)
- Rig1 (RNA sensor RIG-1)
- Riok3 (RIO kinase 3)
- Rnf135 (ring finger protein 135)
- Setd2 (SET domain containing 2, histone lysine methyltransferase)
- Stat1 (signal transducer and activator of transcription 1)
- Stat4 (signal transducer and activator of transcription 4)
- Tlr2 (toll-like receptor 2)
- Tlr4 (toll-like receptor 4)
- Tlr7 (toll-like receptor 7)
- Tlr8 (toll-like receptor 8)
- Tlr9 (toll-like receptor 9)
- Tomm70 (translocase of outer mitochondrial membrane 70)
- Tradd (TNFRSF1A-associated via death domain)
- Trim56 (tripartite motif containing 56)
- Trim65 (tripartite motif-containing 65)
- Zbtb20 (zinc finger and BTB domain containing 20)

GO term: positive regulation of type I interferon production
Any process that activates or increases the frequency, rate, or extent of type I interferon production. Type I interferons include the interferon-alpha, beta, delta, episilon, zeta, kappa, tau, and omega gene families.
Identifier: GO:0032481
Synonyms: positive regulation of type I IFN production; up regulation of type I interferon production; up-regulation of type I interferon production; upregulation of type I interferon production
Parent terms: is a positive regulation of cytokine production; is a regulation of type I interferon production
Regulates: positively regulates type I interferon production
Child terms with annotated genes: positive regulation of interferon-alpha production (31); positive regulation of interferon-beta production (49)
